Organism: Homo sapiens
Source: DisGeNET, all sources
Class: Disease or Syndrome

Score 0.3 or more (2):
- LMNA (lamin A/C)
- MMP9 (matrix metallopeptidase 9)

Score 0.1 to 0.3 (1):
ZMPSTE24

Score below 0.1, mostly text-mined (14):
AMPD1, BGLAP, F9, MXD1, POLD1, PPARG, TAS2R38, PTCH1, RET, CCDC6, AGPAT2, SIRT1, SUN2, LMNB2

Disease: Mandibuloacral dysostosis
UMLS: C0432291
